Organism: Homo sapiens
Source: Enrichr library Cancer Cell Line Encyclopedia
Set type: genes highly expressed in a cancer cell line relative to other lines
Resource: https://portals.broadinstitute.org/ccle/home

Genes (164):
AAA1 ABO ACE ADGRG7 ADRA2A AGAP11 AHCYL2 AK7 AKAP19 AKR1C4 AKR7A3 ANKRD40CL ANXA13 AOC1 AQP1 ASCL2 ATP10B ATP6V1C2 AXIN2 B3GALT5 BCL2L14 C16orf78 C9orf152 CA13 CADPS
CAPN8 CCDC170 CCNO CD300LD-AS1 CDH17 CDRT15L2 CDX1 CDX2 CEACAM5 CES2 CFTR CHDH CHP2 CHST5 CLDN2 CLRN3 CNDP1 CREG2 CTSE DEGS2 DNAH12 DPEP1 EEPD1 ENTREP2 EPHA1
EPS8L3 ERN2 ETFRF1 ETNK1 FABP1 FBXO4 FCGRT FOXA3 FUT2 GCNT7 GLYCTK GPA33 GPR15LG GPR35 GRIN2D GUCY2C HEPH HMGCS2 HNF1A HOXC11 HTR1B HUNK IGBP1 IGSF9B IL1RN
ISM2 ISX KCNE3 KCNQ1 KLK10 KLK11 KLK6 KLK7 KPLCE KRAS KRT20 LGALS4 LGR6 LMTK3 LOC100134229 LOC100144597 LOC100189589 LOC100289255 LOC100505828 LOC100506049 LOC100506373 LOC100507201 LOC100507410 LOC400643 LRATD1
LY6G6C LYZ MAP3K20-AS1 MLEC MLXIPL MUC13 MUC17 MUC3A MYH14 MYO15B MYO1A MYRF NOXA1 NR0B2 NR1I2 NT5DC3 OTC PHGR1 PLEKHG6 PLEKHS1 POF1B PPP1R12B PPP1R14D PPP1R1B PPP1R36
RAPGEFL1 REG4 RNF43 SAMD5 SEC16B SEMA4G SGK2 SLC28A3 SLC35D3 SLC3A1 SLC6A20 SLC7A8 SLC9C2 SLCO2B1 SP5 SPACA4 SPHK2 SPMAP1 SPON1 STYXL2 SYCE1 TAS1R2 TDRD1 TERB1 TLDC2
TM4SF4 TMPRSS2 TNK2 TRABD2A TRIM31 UGT1A8 UPK3A USH1C VIL1 XK YWHAH-AS1 ZBTB7C ZDHHC3 ZNF252P-AS1

Set: SNU245 BILIARY TRACT
